# GO0051384 response to glucocorticoid stimulus

Organism: Homo sapiens
Source: miEAA, miRWalk GO mature

microRNAs (111):
- hsa-let-7a-5p
- hsa-let-7b-5p
- hsa-let-7c-5p
- hsa-let-7e-5p
- hsa-let-7g-5p
- hsa-miR-1-3p
- hsa-miR-100-5p
- hsa-miR-101-3p
- hsa-miR-103a-3p
- hsa-miR-106a-5p
- hsa-miR-10a-5p
- hsa-miR-1226-3p
- hsa-miR-124-3p
- hsa-miR-125a-5p
- hsa-miR-125b-5p
- hsa-miR-126-3p
- hsa-miR-126-5p
- hsa-miR-128-3p
- hsa-miR-130b-5p
- hsa-miR-132-3p
- hsa-miR-135b-5p
- hsa-miR-137-3p
- hsa-miR-138-5p
- hsa-miR-140-5p
- hsa-miR-141-3p
- hsa-miR-143-3p
- hsa-miR-145-5p
- hsa-miR-146a-5p
- hsa-miR-146b-5p
- hsa-miR-148a-3p
- hsa-miR-148b-3p
- hsa-miR-149-5p
- hsa-miR-150-5p
- hsa-miR-155-5p
- hsa-miR-16-5p
- hsa-miR-17-5p
- hsa-miR-181a-5p
- hsa-miR-181b-5p
- hsa-miR-181c-5p
- hsa-miR-181d-5p
- hsa-miR-182-5p
- hsa-miR-186-5p
- hsa-miR-18a-3p
- hsa-miR-1908-5p
- hsa-miR-191-5p
- hsa-miR-192-5p
- hsa-miR-193a-5p
- hsa-miR-193b-3p
- hsa-miR-194-5p
- hsa-miR-199a-5p
- hsa-miR-19a-3p
- hsa-miR-200a-3p
- hsa-miR-200b-3p
- hsa-miR-200c-3p
- hsa-miR-203a-3p
- hsa-miR-204-5p
- hsa-miR-21-5p
- hsa-miR-215-5p
- hsa-miR-217-5p
- hsa-miR-22-3p
- hsa-miR-23a-3p
- hsa-miR-23b-3p
- hsa-miR-24-3p
- hsa-miR-25-3p
- hsa-miR-26a-5p
- hsa-miR-26b-5p
- hsa-miR-296-3p
- hsa-miR-29a-3p
- hsa-miR-29c-3p
- hsa-miR-301a-3p
- hsa-miR-302b-3p
- hsa-miR-30a-3p
- hsa-miR-30a-5p
- hsa-miR-30b-5p
- hsa-miR-30c-5p
- hsa-miR-320a-3p
- hsa-miR-328-3p
- hsa-miR-335-5p
- hsa-miR-342-5p
- hsa-miR-34a-5p
- hsa-miR-34b-5p
- hsa-miR-34c-5p
- hsa-miR-365a-3p
- hsa-miR-372-3p
- hsa-miR-373-3p
- hsa-miR-374a-5p
- hsa-miR-378a-3p
- hsa-miR-3934-5p
- hsa-miR-423-3p
- hsa-miR-423-5p
- hsa-miR-424-5p
- hsa-miR-429
- hsa-miR-449c-5p
- hsa-miR-455-3p
- hsa-miR-484
- hsa-miR-497-5p
- hsa-miR-504-5p
- hsa-miR-615-3p
- hsa-miR-622
- hsa-miR-652-3p
- hsa-miR-7-5p
- hsa-miR-744-5p
- hsa-miR-769-5p
- hsa-miR-877-3p
- hsa-miR-877-5p
- hsa-miR-9-5p
- hsa-miR-92a-3p
- hsa-miR-93-3p
- hsa-miR-96-5p
- hsa-miR-98-5p
- hsa-miR-99a-5p
